Organism: Rattus norvegicus
Source: Alliance of Genome Resources disease annotations
Evidence codes: IEA electronic annotation

Associated genes (3):
- Cib1 (calcium and integrin binding 1): implicated via orthology, IEA based on CIB1 (Hsa)
- Tmc6 (transmembrane channel like 6): implicated via orthology, IEA based on TMC6 (Hsa)
- Tmc8 (transmembrane channel-like 8): implicated via orthology, IEA based on TMC8 (Hsa)

Further genes annotated to more specific terms (2):
Il7 Rhoh

Disease: epidermodysplasia verruciformis
A primary immunodeficiency disease that is characterized by increased susceptibility to infection with specific human papillomavirus (HPV) genotypes, usually beta-HPV strains, and to the oncogenic potential of some of them, mainly HPV5 and HPV8. Affected individuals develop disseminated flat wart-like and pityriasis versicolor-like cutaneous lesions in childhood or adolescence. Associated with a high risk of carcinoma and has symptom lesions on the body.
Identifier: DOID:13777
Synonyms: EV; Lewandowsky Lutz disease; Lewandowsky-Lutz syndrome; Lutz-Lewandowsky epidermodysplasia verruciformis
Parent terms: is a autosomal recessive disease; is a skin papilloma; is a primary immunodeficiency disease
Child terms with annotated genes: immunodeficiency 129 (1); immunodeficiency 130 with HPV-related verrucosis (1)
